Organism: Homo sapiens
Source: CellMarker 2.0
Tissue: Kidney
Condition: normal

Marker genes (1):
- UMOD (uromodulin): experiment (PMID 34795664)

Cell type: Loop of Henle thick ascending limb cell (TAL), Kidney
Papers: Integrative Omics Analysis Unravels Microvascular Inflammation-Related Pathways in Kidney Allograft Biopsies. Frontiers in immunology 2021 (PMID 34795664)
